GO term: eating behavior
Species: Homo sapiens
Database: Gene Ontology annotations
Description: The specific behavior of an organism relating to the intake of food, any substance (usually solid) that can be metabolized by an organism to give energy and build tissue.
Identifier: GO:0042755
Synonyms: eating behaviour
Parent terms: is a feeding behavior
Child terms with annotated genes: reduction of food intake in response to dietary excess (4)
Aspect: biological process
Evidence codes: IBA biological aspect of ancestor; IEA electronic annotation; ISS sequence or structural similarity

Genes annotated directly (4):
- BSX (brain specific homeobox): involved in, IBA
- STAT3 (signal transducer and activator of transcription 3): involved in, ISS
- CCK (cholecystokinin): involved in, ISS PMID:15374756
- HCRT (hypocretin neuropeptide precursor): involved in, IBA; IEA

Genes annotated directly: involved in, IEA (13):
ADORA2A, ADRB3, AGRP, CPT1A, IAPP, NMU, NPSR1, NPY5R, OPRD1, OPRK1, OXT, P2RY1, TACR1

Further genes annotated to more specific terms (4):
- CNTN2 (contactin 2)
- GFRAL (GDNF family receptor alpha like)
- GDF15 (growth differentiation factor 15)
- GUCA2B (guanylate cyclase activator 2B)
